Organism: Mus musculus
Source: miEAA, GO Annotations indirect mature

microRNAs (4):
- mmu-miR-1192
- mmu-miR-3065-5p
- mmu-miR-26a-5p
- mmu-miR-495-3p

microRNA set: negative regulation of ectoderm development (GO:2000384)
